# Ctcf (CCCTC-binding factor)

Organism: Mus musculus
Source: TransmiR v3, ChIP-seq

Level 1: binding at a predicted promoter (249):
mmu-let-7k mmu-mir-101c mmu-mir-10a mmu-mir-10b mmu-mir-1187 mmu-mir-1191b mmu-mir-1195 mmu-mir-1199 mmu-mir-12178 mmu-mir-12180 mmu-mir-12181 mmu-mir-12184 mmu-mir-12185 mmu-mir-12186 mmu-mir-12187 mmu-mir-12188 mmu-mir-12191 mmu-mir-12192 mmu-mir-12193 mmu-mir-12194 mmu-mir-12196 mmu-mir-12197 mmu-mir-12198 mmu-mir-12199 mmu-mir-12200
mmu-mir-12201 mmu-mir-12202 mmu-mir-12203 mmu-mir-12205 mmu-mir-12206 mmu-mir-122b mmu-mir-124-1 mmu-mir-124-2 mmu-mir-124b mmu-mir-1258 mmu-mir-125b-1 mmu-mir-1264 mmu-mir-126a mmu-mir-126b mmu-mir-1271 mmu-mir-128-2 mmu-mir-1298 mmu-mir-129b mmu-mir-133a-2 mmu-mir-133c mmu-mir-136 mmu-mir-137 mmu-mir-138-1 mmu-mir-138-2 mmu-mir-141
mmu-mir-142a mmu-mir-142b mmu-mir-143 mmu-mir-144 mmu-mir-145a mmu-mir-146b mmu-mir-187 mmu-mir-1897 mmu-mir-1900 mmu-mir-1901 mmu-mir-1905 mmu-mir-1906-1 mmu-mir-190b mmu-mir-1911 mmu-mir-1912 mmu-mir-192 mmu-mir-1928 mmu-mir-1932 mmu-mir-194-2 mmu-mir-1941 mmu-mir-1945 mmu-mir-1946b mmu-mir-1956 mmu-mir-195a mmu-mir-1969
mmu-mir-196a-1 mmu-mir-196b mmu-mir-1970b mmu-mir-1970c mmu-mir-1a-1 mmu-mir-200c mmu-mir-202 mmu-mir-203b mmu-mir-204 mmu-mir-205 mmu-mir-211 mmu-mir-216a mmu-mir-217 mmu-mir-219a-1 mmu-mir-21a mmu-mir-21c mmu-mir-290b mmu-mir-292b mmu-mir-296 mmu-mir-297a-1 mmu-mir-298 mmu-mir-302a mmu-mir-302b mmu-mir-302c mmu-mir-302d
mmu-mir-3063 mmu-mir-3065 mmu-mir-3073b mmu-mir-3074-2 mmu-mir-3078 mmu-mir-3079 mmu-mir-3080 mmu-mir-3083 mmu-mir-3083b mmu-mir-3085 mmu-mir-3086 mmu-mir-3089 mmu-mir-3105 mmu-mir-328 mmu-mir-344-2 mmu-mir-344d-1 mmu-mir-344d-2 mmu-mir-344f mmu-mir-3470a mmu-mir-3473c mmu-mir-34a mmu-mir-3552 mmu-mir-365-2 mmu-mir-367 mmu-mir-374b
mmu-mir-378c mmu-mir-378d mmu-mir-3962 mmu-mir-3965 mmu-mir-3968 mmu-mir-421 mmu-mir-432 mmu-mir-434 mmu-mir-448 mmu-mir-451a mmu-mir-451b mmu-mir-466f-4 mmu-mir-466i mmu-mir-466j mmu-mir-468 mmu-mir-483 mmu-mir-484 mmu-mir-496b mmu-mir-497a mmu-mir-497b mmu-mir-5104b mmu-mir-5107 mmu-mir-5112 mmu-mir-5119 mmu-mir-5126
mmu-mir-5135 mmu-mir-5136 mmu-mir-5615-1 mmu-mir-5615-2 mmu-mir-5620 mmu-mir-5626 mmu-mir-5627 mmu-mir-615 mmu-mir-6236 mmu-mir-6339 mmu-mir-6347 mmu-mir-6349 mmu-mir-6360 mmu-mir-6361 mmu-mir-6365 mmu-mir-6367 mmu-mir-6369 mmu-mir-6370 mmu-mir-6372 mmu-mir-6376 mmu-mir-6377 mmu-mir-6380 mmu-mir-6385 mmu-mir-6388 mmu-mir-6396
mmu-mir-6397 mmu-mir-6405 mmu-mir-6410 mmu-mir-6414 mmu-mir-6546 mmu-mir-669n mmu-mir-6715 mmu-mir-674 mmu-mir-675 mmu-mir-680-2 mmu-mir-682 mmu-mir-684-1 mmu-mir-684-2 mmu-mir-6906 mmu-mir-692-2 mmu-mir-692-3 mmu-mir-695 mmu-mir-6973a mmu-mir-6974 mmu-mir-6981 mmu-mir-6995 mmu-mir-7010 mmu-mir-7011 mmu-mir-7025 mmu-mir-7040
mmu-mir-7062 mmu-mir-7066 mmu-mir-7072 mmu-mir-7076 mmu-mir-7094-1 mmu-mir-7094-2 mmu-mir-711 mmu-mir-713 mmu-mir-718 mmu-mir-7213 mmu-mir-7215 mmu-mir-7216 mmu-mir-7218 mmu-mir-7222 mmu-mir-7223 mmu-mir-7229 mmu-mir-7230 mmu-mir-7232 mmu-mir-7233 mmu-mir-7234 mmu-mir-7239 mmu-mir-7240 mmu-mir-759 mmu-mir-762 mmu-mir-764
mmu-mir-7671 mmu-mir-7676-1 mmu-mir-7681 mmu-mir-7685 mmu-mir-7686 mmu-mir-7688 mmu-mir-770 mmu-mir-804 mmu-mir-8091 mmu-mir-8096 mmu-mir-8099-1 mmu-mir-8105 mmu-mir-8109 mmu-mir-8110 mmu-mir-8111 mmu-mir-8113 mmu-mir-8117 mmu-mir-8119 mmu-mir-8120 mmu-mir-9-2 mmu-mir-9718 mmu-mir-9b-1 mmu-mir-9b-2 mmu-mir-9b-3

Level 2: binding at a promoter supported by high-throughput data (714):
mmu-mir-467a-7, mmu-mir-7026, mmu-mir-193a, mmu-mir-1843b, mmu-mir-669k, mmu-mir-7675, mmu-mir-7009, mmu-mir-7226, mmu-mir-146a, mmu-mir-466q, mmu-mir-6966, mmu-mir-6975, mmu-mir-6988, mmu-mir-147, mmu-mir-8094, mmu-mir-1231, mmu-mir-6540, mmu-mir-669h, mmu-mir-5103, mmu-mir-7115, mmu-mir-106b, mmu-mir-681, mmu-mir-466b-5, mmu-mir-31, mmu-mir-6959,
mmu-mir-383, mmu-mir-7065, mmu-mir-96, mmu-mir-3101, mmu-mir-669d, mmu-mir-3473f, mmu-mir-7071, mmu-mir-5129, mmu-mir-7227, mmu-mir-5625, mmu-mir-7672, mmu-mir-669p-1, mmu-mir-196a-2, mmu-mir-6978, mmu-mir-7053, mmu-mir-7651, mmu-mir-6957, mmu-mir-6897, mmu-mir-7012, mmu-mir-7646, mmu-mir-7119, mmu-mir-26a-2, mmu-mir-107, mmu-mir-6944, mmu-mir-705,
mmu-mir-30d, mmu-mir-873a, mmu-mir-7655, mmu-mir-5114, mmu-mir-7013, mmu-mir-139, mmu-mir-7578, mmu-mir-7a-1, mmu-mir-375, mmu-mir-30e, mmu-mir-669a-3, mmu-mir-5616, mmu-mir-7084, mmu-mir-1895, mmu-mir-1896, mmu-mir-9769, mmu-mir-8098, mmu-mir-6371, mmu-mir-669a-12, mmu-mir-6353, mmu-mir-5046, mmu-mir-697, mmu-mir-29b-2, mmu-mir-3091, mmu-mir-297a-2,
mmu-mir-6903, mmu-mir-6394, mmu-mir-466b-4, mmu-mir-6942, mmu-mir-1954, mmu-mir-7058, mmu-mir-5133, mmu-mir-7220, mmu-mir-8114, mmu-mir-7054, mmu-mir-6335, mmu-mir-1930, mmu-mir-29c, mmu-mir-6914, mmu-mir-30c-2, mmu-mir-1933, mmu-mir-6934, mmu-mir-500, mmu-mir-8103, mmu-mir-3088, mmu-mir-6990, mmu-mir-7687, mmu-mir-664, mmu-mir-6407, mmu-mir-7015,
mmu-mir-1950, mmu-mir-6928, mmu-mir-466p, mmu-mir-761, mmu-mir-7224, mmu-mir-346, mmu-mir-7118, mmu-mir-8104, mmu-mir-6996, mmu-mir-669a-11, mmu-mir-6929, mmu-mir-7663, mmu-mir-3093, mmu-mir-7116, mmu-mir-704, mmu-mir-3058, mmu-mir-7079, mmu-mir-7052, mmu-mir-676, mmu-mir-128-1, mmu-mir-450a-1, mmu-mir-7b, mmu-mir-100, mmu-mir-702, mmu-mir-5125,
mmu-mir-6392, mmu-mir-5122, mmu-mir-6908, mmu-mir-449a, mmu-mir-1190, mmu-mir-7652, mmu-mir-3971, mmu-mir-466a, mmu-mir-5134, mmu-mir-6967-2, mmu-mir-7081, mmu-mir-1943, mmu-mir-7024, mmu-mir-701, mmu-mir-7090, mmu-mir-153, mmu-mir-3094, mmu-mir-130b, mmu-mir-1249, mmu-mir-7061, mmu-mir-1224, mmu-mir-188, mmu-mir-6963, mmu-mir-6992, mmu-mir-7018,
mmu-mir-19b-1, mmu-mir-1955, mmu-mir-466m, mmu-mir-203, mmu-mir-7020, mmu-mir-7658, mmu-mir-152, mmu-mir-467a-2, mmu-mir-1b, mmu-let-7e, mmu-mir-186, mmu-mir-6931, mmu-mir-92b, mmu-let-7b, mmu-mir-669a-2, mmu-mir-6950, mmu-mir-7043, mmu-mir-6921, mmu-mir-363, mmu-mir-6951, mmu-mir-7117, mmu-mir-1668, mmu-mir-467a-9, mmu-mir-1960, mmu-mir-7016,
mmu-mir-669a-8, mmu-mir-7049, mmu-mir-8092, mmu-mir-26a-1, mmu-mir-3106, mmu-mir-6391, mmu-mir-219a-2, mmu-mir-3108, mmu-mir-3572, mmu-mir-6954, mmu-mir-3057, mmu-mir-6982, mmu-mir-6409, mmu-mir-25, mmu-mir-6902, mmu-mir-1306, mmu-mir-3473a, mmu-mir-6922, mmu-mir-6769b, mmu-mir-5131, mmu-mir-467e, mmu-mir-3103, mmu-mir-1957a, mmu-mir-7225, mmu-mir-7029,
mmu-mir-467c, mmu-mir-700, mmu-mir-7073, mmu-mir-155, mmu-mir-7648, mmu-mir-3076, mmu-mir-3069, mmu-mir-297c, mmu-mir-452, mmu-mir-26b, mmu-let-7c-1, mmu-mir-6998, mmu-mir-5098, mmu-mir-669a-5, mmu-mir-6960, mmu-mir-19b-2, mmu-mir-466g, mmu-mir-3569, mmu-mir-686, mmu-mir-129-1, mmu-mir-466b-3, mmu-mir-219b, mmu-mir-6384, mmu-mir-1839, mmu-mir-7075,
mmu-mir-1893, mmu-mir-1291, mmu-mir-872, mmu-mir-7047, mmu-mir-7022, mmu-mir-34c, mmu-mir-99b, mmu-mir-6901, mmu-mir-7041, mmu-mir-568, mmu-mir-1929, mmu-mir-5124a, mmu-mir-5101, mmu-mir-598, mmu-mir-6994, mmu-mir-466b-7, mmu-mir-330, mmu-mir-6933, mmu-mir-93, mmu-mir-466h, mmu-mir-3075, mmu-mir-874, mmu-mir-7030, mmu-mir-7085, mmu-mir-721,
mmu-mir-425, mmu-mir-125b-2, mmu-mir-6900, mmu-mir-6976, mmu-mir-22, mmu-mir-8095, mmu-mir-6953, mmu-let-7c-2, mmu-mir-449c, mmu-mir-688, mmu-mir-6899, mmu-mir-331, mmu-mir-669p-2, mmu-mir-592, mmu-mir-423, mmu-mir-15a, mmu-mir-7045, mmu-mir-1947, mmu-mir-744, mmu-mir-5104, mmu-mir-3092, mmu-mir-6926, mmu-mir-7676-2, mmu-mir-7060, mmu-mir-6943,
mmu-mir-7679, mmu-mir-101a, mmu-mir-466n, mmu-mir-7070, mmu-mir-103-1, mmu-mir-130a, mmu-mir-6997, mmu-mir-574, mmu-mir-5132, mmu-mir-7674, mmu-mir-218-1, mmu-let-7d, mmu-mir-1902, mmu-mir-7027, mmu-mir-467a-1, mmu-mir-6961, mmu-mir-466e, mmu-mir-16-1, mmu-mir-7235, mmu-mir-3060, mmu-mir-6999, mmu-mir-7003, mmu-mir-6905, mmu-mir-23b, mmu-mir-3547,
mmu-mir-6537, mmu-mir-6374, mmu-mir-3062, mmu-mir-3067, mmu-mir-210, mmu-mir-6909, mmu-mir-6920, mmu-mir-1942, mmu-mir-5621, mmu-mir-7042, mmu-mir-7005, mmu-mir-297a-3, mmu-mir-30a, mmu-mir-101b, mmu-mir-6987, mmu-mir-3087, mmu-mir-5623, mmu-mir-467b, mmu-mir-185, mmu-mir-6345, mmu-mir-3097, mmu-mir-6403, mmu-mir-6387, mmu-mir-542, mmu-mir-361,
mmu-mir-7014, mmu-mir-6958, mmu-mir-5106, mmu-mir-709, mmu-mir-6945, mmu-mir-8090, mmu-mir-3099, mmu-mir-3068, mmu-mir-6910, mmu-mir-7033, mmu-mir-669b, mmu-mir-3084-1, mmu-mir-212, mmu-mir-218-2, mmu-mir-669a-9, mmu-mir-706, mmu-mir-6965, mmu-mir-6896, mmu-mir-149, mmu-mir-3064, mmu-mir-450b, mmu-mir-466o, mmu-mir-6915, mmu-mir-181b-1, mmu-mir-669i,
mmu-mir-7088, mmu-mir-181a-1, mmu-mir-467a-8, mmu-mir-343, mmu-mir-6935, mmu-mir-3095, mmu-mir-467a-4, mmu-mir-7056, mmu-mir-6977, mmu-mir-6984, mmu-mir-6927, mmu-mir-1948, mmu-mir-466b-2, mmu-mir-467a-3, mmu-mir-19a, mmu-mir-1903, mmu-mir-669e, mmu-mir-1192, mmu-mir-6925, mmu-mir-760, mmu-mir-16-2, mmu-mir-6967-1, mmu-mir-326, mmu-mir-148b, mmu-mir-7077,
mmu-mir-3077, mmu-mir-30c-1, mmu-mir-335, mmu-mir-99a, mmu-mir-7237, mmu-mir-140, mmu-mir-7004, mmu-mir-677, mmu-mir-8100, mmu-mir-29b-1, mmu-mir-7063, mmu-mir-1936, mmu-mir-1968, mmu-mir-6970, mmu-mir-5709, mmu-mir-21b, mmu-mir-3109, mmu-mir-7673, mmu-mir-3474, mmu-mir-669c, mmu-mir-1938, mmu-mir-20b, mmu-mir-5710, mmu-mir-7678, mmu-mir-320,
mmu-mir-33, mmu-mir-1927, mmu-mir-669g, mmu-mir-3112, mmu-mir-8107, mmu-mir-9-3, mmu-mir-669j, mmu-mir-7656, mmu-mir-1962, mmu-mir-224, mmu-mir-6964, mmu-mir-7002, mmu-mir-351, mmu-mir-7019, mmu-mir-29a, mmu-mir-92a-1, mmu-mir-7219, mmu-mir-148a, mmu-mir-7023, mmu-mir-34b, mmu-mir-28c, mmu-mir-7236, mmu-mir-669a-6, mmu-mir-467a-10, mmu-mir-7653,
mmu-mir-106a, mmu-mir-7051, mmu-mir-7048, mmu-mir-7021, mmu-let-7g, mmu-mir-8106, mmu-mir-3059, mmu-mir-27b, mmu-mir-27a, mmu-mir-5116, mmu-mir-1964, mmu-mir-6368, mmu-mir-7028, mmu-mir-350, mmu-mir-7037, mmu-mir-7086, mmu-mir-7669, mmu-mir-6956, mmu-mir-6516, mmu-mir-3102, mmu-mir-6991, mmu-mir-132, mmu-mir-5121, mmu-mir-6336, mmu-mir-98,
mmu-let-7a-1, mmu-mir-6980, mmu-mir-7068, mmu-mir-5120, mmu-mir-7050, mmu-mir-1958, mmu-mir-763, mmu-mir-3535, mmu-mir-7093, mmu-mir-669o, mmu-mir-6241, mmu-mir-7067, mmu-mir-7657, mmu-mir-3472, mmu-mir-467d, mmu-mir-365-1, mmu-mir-7046, mmu-mir-652, mmu-mir-7059, mmu-mir-672, mmu-mir-450a-2, mmu-mir-719, mmu-mir-6986, mmu-mir-6971, mmu-mir-7089,
mmu-mir-1981, mmu-mir-532, mmu-mir-486a, mmu-mir-2139, mmu-mir-466f-2, mmu-mir-7087, mmu-mir-2137, mmu-mir-6898, mmu-mir-466c-1, mmu-mir-8097, mmu-mir-219c, mmu-mir-6352, mmu-mir-7243, mmu-mir-669d-2, mmu-mir-671, mmu-mir-467a-6, mmu-mir-8093, mmu-mir-7074, mmu-mir-7662, mmu-mir-501, mmu-mir-6989, mmu-mir-6904, mmu-mir-546, mmu-mir-466c-3, mmu-mir-1843a,
mmu-mir-1967, mmu-mir-18b, mmu-mir-7017, mmu-mir-7659, mmu-mir-3473g, mmu-mir-9768, mmu-mir-8102, mmu-mir-466d, mmu-mir-6418, mmu-mir-717, mmu-mir-7682, mmu-mir-207, mmu-mir-6955, mmu-mir-7000, mmu-mir-3104, mmu-mir-1898, mmu-mir-15b, mmu-mir-3073a, mmu-mir-449b, mmu-mir-340, mmu-mir-191, mmu-mir-6983, mmu-mir-1963, mmu-mir-669m-2, mmu-mir-6917,
mmu-mir-6541, mmu-mir-7032, mmu-mir-5624, mmu-mir-5128, mmu-mir-23a, mmu-mir-182, mmu-mir-1931, mmu-mir-32, mmu-mir-6941, mmu-mir-876, mmu-mir-6979, mmu-mir-7036b, mmu-mir-7078, mmu-mir-6946, mmu-mir-7665, mmu-mir-7650, mmu-mir-6538, mmu-mir-5618, mmu-mir-5619, mmu-mir-505, mmu-mir-7092, mmu-mir-6973b, mmu-mir-6938, mmu-mir-7212, mmu-mir-339,
mmu-mir-344i, mmu-mir-6916, mmu-mir-193b, mmu-mir-6918, mmu-mir-6952, mmu-mir-6962, mmu-mir-1934, mmu-mir-466b-1, mmu-mir-125a, mmu-mir-6359, mmu-let-7f-1, mmu-mir-181c, mmu-mir-24-2, mmu-mir-7039, mmu-mir-322, mmu-mir-6539, mmu-mir-694, mmu-mir-124-3, mmu-mir-1894, mmu-mir-181d, mmu-mir-503, mmu-mir-3473e, mmu-mir-3084-2, mmu-mir-7034, mmu-mir-301a,
mmu-mir-6939, mmu-mir-3061, mmu-mir-1892, mmu-mir-7064, mmu-mir-669l, mmu-mir-92a-2, mmu-mir-669a-1, mmu-mir-499, mmu-mir-491, mmu-mir-466f-3, mmu-mir-183, mmu-mir-8118, mmu-mir-455, mmu-mir-5100, mmu-mir-7238, mmu-mir-7001, mmu-mir-7080, mmu-mir-9-1, mmu-mir-362, mmu-mir-8101, mmu-mir-7668, mmu-mir-7666, mmu-mir-7069, mmu-mir-6400, mmu-let-7i,
mmu-mir-135a-1, mmu-mir-3113, mmu-mir-151, mmu-mir-7036a, mmu-mir-378a, mmu-mir-7035, mmu-mir-24-1, mmu-mir-342, mmu-mir-466c-2, mmu-mir-6919, mmu-mir-1907, mmu-mir-8116, mmu-mir-3967, mmu-let-7a-2, mmu-mir-297b, mmu-mir-3066, mmu-mir-3960, mmu-mir-297a-4, mmu-mir-7082, mmu-mir-7654, mmu-mir-669a-10, mmu-mir-6907, mmu-mir-1982, mmu-mir-8108, mmu-mir-28a,
mmu-mir-6912, mmu-mir-669f, mmu-mir-7664, mmu-mir-5130, mmu-mir-698, mmu-mir-6913, mmu-mir-7231, mmu-mir-6993, mmu-mir-8115, mmu-mir-504, mmu-mir-3082, mmu-mir-490, mmu-mir-466l, mmu-mir-6924, mmu-mir-690, mmu-mir-338, mmu-mir-466f-1, mmu-mir-7031, mmu-mir-7044, mmu-mir-2861, mmu-mir-7008, mmu-mir-6968, mmu-mir-486b, mmu-mir-466b-6, mmu-mir-3618,
mmu-mir-467a-5, mmu-mir-7055, mmu-mir-6940, mmu-mir-6399, mmu-mir-103-2, mmu-mir-6930, mmu-mir-7a-2, mmu-mir-345, mmu-mir-18a, mmu-mir-7670, mmu-mir-1951, mmu-mir-707, mmu-mir-3473d, mmu-mir-7667, mmu-mir-8112, mmu-mir-7091, mmu-mir-1247, mmu-mir-3081, mmu-mir-879, mmu-mir-708, mmu-mir-6937, mmu-mir-7677, mmu-mir-6911, mmu-mir-3098, mmu-mir-691,
mmu-mir-7660, mmu-mir-1966, mmu-mir-669a-7, mmu-mir-669m-1, mmu-mir-6948, mmu-mir-5622, mmu-mir-669a-4, mmu-mir-877, mmu-mir-7038, mmu-let-7f-2, mmu-mir-301b, mmu-mir-551b, mmu-mir-20a, mmu-mir-7083, mmu-mir-692-1, mmu-mir-3620, mmu-mir-324, mmu-mir-693, mmu-mir-7006, mmu-mir-488, mmu-mir-7057, mmu-mir-687, mmu-mir-17, mmu-mir-135b, mmu-mir-1198,
mmu-mir-7661, mmu-mir-678, mmu-mir-6932, mmu-mir-7647, mmu-mir-5617, mmu-mir-5123, mmu-mir-5113, mmu-mir-1191a, mmu-mir-6936, mmu-mir-6985, mmu-mir-1949, mmu-mir-6947, mmu-mir-6402, mmu-mir-466b-8
